# rno-miR-6329

Organism: Rattus norvegicus
Source: miRDB v6.0
Method: targets predicted by MirTarget, scored from 50 to 100; a score above 80 is most likely real

Predicted targets, score 80 to 90 (14):
- Ccdc117 (coiled-coil domain containing 117)
- Ccn3 (cellular communication network factor 3)
- Cdh9 (cadherin 9)
- Cox16 (cytochrome c oxidase assembly factor COX16)
- Cry1 (cryptochrome circadian regulator 1)
- Klhl4 (kelch-like family member 4)
- Magebl1 (MAGE family member B-like 1)
- Mrpl4 (mitochondrial ribosomal protein L4)
- Mybl1 (MYB proto-oncogene like 1)
- Rabgef1 (RAB guanine nucleotide exchange factor 1)
- Syt17 (synaptotagmin 17)
- Tmem184b (transmembrane protein 184B)
- Zc3h6 (zinc finger CCCH type containing 6)
- Zfp496 (zinc finger protein 496)

Predicted targets, score 90 to 100 (8):
Btg3, Triqk, Bin2a, Pdcl3, Elavl2, Bcar3, Vxn, Zdhhc2

Transcript models since retired from RefSeq, score 80 or more (2):
NM_001013034, NM_001109185
